Organism: Sus scrofa
Source: Gene Ontology annotations
Aspect: molecular function
Evidence codes: IEA electronic annotation

Genes annotated directly (1):
- HYAL2 (hyaluronidase 2): enables, IEA

GO term: receptor signaling protein tyrosine kinase inhibitor activity
Stops, prevents or reduces the activity of a receptor signaling protein tyrosine kinase.
Identifier: GO:0030294
Synonyms: receptor signalling protein tyrosine kinase inhibitor activity
Parent terms: is a protein tyrosine kinase inhibitor activity
